Organism: Mus musculus
Source: miEAA, GO Annotations indirect mature

microRNAs (6):
mmu-let-7b-5p mmu-miR-124-3p mmu-miR-136-5p mmu-miR-149-5p mmu-miR-7b-5p mmu-miR-9-5p

microRNA set: choline transport (GO:0015871)
